# SPI1 (Spi-1 proto-oncogene)

Organism: Homo sapiens
Source: RegNetwork

Targets (2339):
HLA-DQA2 CEBPB PHF23 CEP97 CD58 MDFI TAF13 DLK1 NR0B2 NAPSA COMP DACT1 RICTOR ITPRIPL1 NABP1 MIR4687 DNAJC4 SNORA3A MYO1G PLEC CCL4 GBP4 CD74 SARNP DANCR
MSANTD2 CCL2 B2M CCM2 TENT5B DEPDC5 MGST2 MKI67 PYGL SEMA4C THBS1 CRYZL1 HPN CLN6 BACC1 NEAT1 UPK2 ARID4B HSD3BP4 BMP7 RABGEF1 KRT1 SCARNA16 CUL4B SAT1
LOC100128573 CDKL1 PLCB2 ACAA1 SIPA1L3 NDUFS2 MITF TSGA10IP RNF5 PDGFRB AP2M1 CCDC126 WBP2 PRORP ELP2 PDE4B SASH3 NOTUM CFAP69 PRPSAP1 UBA3 SCAMP4 HIGD2A SKIDA1 STARD13
ZKSCAN5 RAET1G RAB9A AFMID AHCYL2 ZBTB32 SLC7A6OS ARFRP1 SMIM30 MAPK1 ITGA2B APOBR SEPTIN1 DAXX MAGEH1 SPHK1 TPRG1L TAS2R1 AKR1C3 ZBED11 MPDU1 GMPR2 BPI LAG3 VKORC1
LYPD3 SLC47A1 CKS1B KCNMA1 SERPINB7 SULT2A1 USF1 RPL36A-HNRNPH2 RNU6-64P AFAP1L2 TRAF3IP2-AS1 ZNF296 OR51B5 ANTXR2 PRAME-AS PRKRIP1 SNHG8 ANKRD24 UBXN11 ADNP2 RPL28 ADGRE5 NRBF2 B3GNT5 ARAP1
HTR1B DDX3X COMMD3 TRPT1 DUOXA1 LLPH NDRG2 AKR7A2 GPATCH2L HEPHL1 IL6R RGL1 MMUT PRND CSRP1 SEC24C TRMT2A WNT8A RPL27A TM2D3 PARG IQCF2 ELOVL2 DPY19L3 WRAP73
DPYSL2 EIF2A PTGIR CATSPER2P1 MT1G RPS15 HOXC5 ZC3H10 SEMA3E SLC16A6 AK8 DPEP1 MATR3 KCNJ15 ANAPC10 C3 LPXN ZXDB EPN1 PYY2 TRIM55 PGGT1B PRODH2 IL18 MYO1B
UBC DCAF11 DKK3 LOC100507373 ZNF277 HOXA1 GMIP TBX18 TTLL4 SEMA7A CTSV PROC DMKN RASAL3 NOL6 TLR7 PAK6 CSE1L GGA1 CPNE5 CHI3L1 PXN TINAGL1 COMMD10 S100B
RTN4 HCLS1 AGA ESYT1 VPS13C NFYC-AS1 ENY2 SLC25A37 RNF217 UTP3 SERTM2 ZNF581 TMEM238 PAQR7 CD1C LECT2 PHEX RAB36 CRIP3 NIT2 SLC30A6 RAN HSP90B1 FAM24B PROM2
KHDC4 JAML EMG1 LTF FAM110A SRSF2 INPP5D TANK TOMM5 FAM220A ARL10 MAK SMAD2 HPS4 PARVB TMEM138 GPR108 LINC01012 NBPF1 MIR200C GAPVD1 FKBP14 ADGRF1 GTPBP10 UBAP2L
LAT PAPOLB SNAI3 ISCU HLA-DQB1 BCLAF1 LRRC8E TLR1 ECE1 BTK PLSCR1 ARK2N EML2 TBXAS1 TOR1AIP1 TSSC4 C6orf62 CEP72 CAPS SERINC1 TSSK6 PIK3R5 SCFD1 ALOX12-AS1 FOXR1
C8orf44-SGK3 PSTPIP1 RFTN1 MIR580 XPO7 TEDC1 TMX1 PTPRC NR1D2 CLIP3 MIR141 MYH14 RNF4 EIF2B1 MTMR14 BMPR2 SLC1A5 NBR1 NLRP2 TMEM168 ST6GALNAC2 BTBD10 LYST SIRPB2 SMAGP
CYBB MIR4449 NUP155 CALML3 NCOA7 PATZ1 OAZ1 DNMT3B EPGN ORMDL3 SMUG1 UFSP1 HLA-B MIR4471 ADGRF4 MAP3K13 DNASE2 TMBIM6 ARHGAP4 SYNE2 JMY NR3C1 PPP2R3C NECTIN2 PITX3
PTK2B RCL1 NCOA3 SLC39A13 LOC653513 CCDC116 XKRX IL4I1 EMB ZNF668 KRT13 RAP1A MIR3165 FLG SNX20 DGLUCY CSF3R SLAMF7 CFAP91 NKD1 LRFN1 SDF2L1 PSMB8 CD28 PDE4DIP
AOAH ZNF24 CNST APBB1IP TGM1 MIR27A RAB5A WIPF1 TM4SF5 MTMR6 GNG2 TPD52L2 ANG LRRK1 FGD2 GJB3 PRAME R3HCC1L TTC23 LSR FUT3 KLHL32 ENO3 C19orf33 RAB30
VSIG2 COPA SLC39A5 IL3RA PCBD2 TADA3 LPGAT1 AMMECR1 FMO5 LARGE-AS1 DHX36 MIR3150B TUBA4B NDUFB9 CSF2RA UBE2F-SCLY CA5A MUC13 CHL1 ASCL1 SOAT2 COX14 ZCCHC7 CGGBP1 NLRP6
PPIL2 DSG3 PLEKHG7 IRF7 TSPOAP1-AS1 GPR88 TRAFD1 TXNDC5 DBR1 FTH1 TRAPPC14 NOD2 AHSG CHMP1B KLHL22 OLFM1 EMBP1 MIR4536-1 RNF5P1 ATP6V1G2 TREX1 ROCK1P1 CDV3 TNFAIP8 ZBTB6
EHF CNPPD1 SERPINB5 ZNF608 ATP8B1 SLC31A1 SNX25 USP32 RRM2B LINC00968 CASP8 FANCA TSC22D3 AIF1 PTCRA CIITA DOK3 CEACAM1 ZNF595 NBPF10 ZPBP2 CLEC12A GSTP1 ZNF202 GGTLC2
PARD6G-AS1 RUNX3 FANCD2 IZUMO4 GPR137B TTC39C KRT14 SPATC1 OXR1 FAM3A SPRTN LY96 DSTYK DAPP1 MBP THG1L REL-DT KIAA0232 SRPX CD40 MSR1 TESPA1 CYTOR CLEC17A GAS7
UBP1 UAP1L1 CTSZ FUT8 CREB5 POU2F2 LPAR6 SIN3A RPS18 UPK3BL1 WNT7A CEACAM21 SCMH1 ITGB7 MAP3K21 TFB1M SKP2 VTA1 CLINT1 ZNF385A RAB38 CA12 THAP9 NLRC4 G0S2
PLEKHG2 STARD3NL MIR4453HG TOP3A APOH TESC ZEB1 GSK3A KLK11 ARHGAP9 CRIP1 PPM1F PKN1 ERAP2 PTPN1 COX16 SDE2 LAT2 LRRC28 RPIA LACTB2 UBXN10 CCDC33 LYSMD2 CBLL1
BID DYNC1I1 BCL9L SLC4A4 COLGALT1 MIR3175 KLK8 KRT15 XG FHL1 SLC35D4 TXNRD2 MRPS24 ZWILCH IRF2BPL KIF9-AS1 BHLHA15 ALDH1A3 BCAT1 THSD4 NFKBIE MIR4530 BLZF1 PPFIBP2 NIBAN3
KRABD4 CARMIL3 LSP1 TMT1A POLR2J3 ARPP21 GCSAM PRMT1 ABCG1 MAD1L1 RPL41 SP100 AIP VNN1 SAMSN1 HAMP TIMM8B WDR54 MAP2K5 AREG COMMD3-BMI1 TTC7A KLK5 NKG7 RAB6C
STIM1 PUM2 BRICD5 CD19 DCST1-AS1 OAS1 WIPI2 MCM3AP QKI FUT6 TIPARP ADARB2 LINC01590 ANKRD33B WFDC21P ZNF646 FOLR3 C16orf54 CCL14 RP2 IRF8 GLDC ACSS2 CSF2 TP53AIP1
UBXN8 ITIH1 FCGR2C GRIK4 CPN2 STX17 MACC1 ZNF710 RPL37 PNP TBC1D10C PLCG2 FRMD6 LYZ LINC-PINT LINC02499 RPS6KA1 ERMARD CLNK SEC14L1 TWF1 PDCD4 HERC1 SNAP29 SLC35B2
SLC13A2 ZGPAT SNHG1 CD36 DMRT2 LMBRD2 TFEC FSCN1 AGT SYS1 ZNF506 ACAA2 FSD2 TOR1AIP2 CCNK ASCC1 SNORA28 CHD9 NCOA1 MRPS10 TMEM268 IFIT3 TFPI2 INPPL1 FAM78A
SBSN ZNF490 GRK3 PES1 WWC1 NCK2 SMPDL3B JCHAIN PAX6 CSNK2B PALD1 RNU6ATAC ERG FAM120B LEAP2 BLK ITGB4 CCDC28B RSRC2 TBC1D14 REEP5 PCED1B-AS1 ZNF335 RAC2 PLK2
QSOX1 DDX17 MYT1 NUDT17 C6orf89 COX7A2 TMBIM4 TIMM23 TOMM6 OSBPL11 RNF10 TRIM38 DYNC1I2 DUSP5 PSENEN FLII WFDC5 LINC01531 GRAMD2B INAVA CCDC121 CHD2 ATP6V1D POMP CTSG
SLA2 GNAI3 GLTPD2 SLC43A2 DIAPH2 ELF2 BRCA1 TMEM39A SLC40A1 TLR10 GABPA MYL2 MARCKSL1 SIK3 PDLIM4 CTSK PIP KLHL33 CARD8 CEACAM6 FCER1A NUP214 ODAD4 ZNF789 WDR86
TRIM50 MYL12A CNOT9 SIRAL2 CEP68 MPO AIF1L UMODL1 NIPAL4 MLKL MLH1 PPIB E2F1 TBC1D23 MYBPHL PPP1R14C SYS1-DBNDD2 TMEM156 IL17RD ALOX15B NDUFS7 CCND2 DNAJC13 EIF4A1 CD22
EPC2 STIL MLLT6 QSER1 BOLA2 ITGB2 NAIF1 HSH2D MICOS10 LYZL6 CTRL IL18BP ZNF791 BANK1 IGFLR1 TMEM109 CCNG1 PTPRO ATP1A1 GON4L AQP3 IFNLR1 EIF1AD IL20RB SPIB
CACNG4 CD300LD MS4A1 PLP2 PIP4K2A TNFRSF6B GTF2IRD1 ATP5PF KDM1B ATP6V1G2-DDX39B DGKZ SCARB2 IRAK4 DSC1 TMED3 SFI1 MIR1236 CDK3 LY6D AMPD3 MYO7A ZNF182 CLN3 ICAM3 VAMP5
POLR3B SPTLC3 LGALS7B FANCF LIN37 ITGB2-AS1 VPS52 RCSD1 SRA1 TNFRSF11A IL23R CCDC57 FEN1 PRNP C1orf54 LSM5 DDX18 TNRC6B CLMN RPS3A LRRC25 RRP7A HLF KLK7 PLA1A
LINC00486 ZNF333 PHF2 PI4KA PRTN3 HLA-DRA KDM8 LCP1 AP2A1 TSPO GPX2 WDR73 DAZAP1 PLAAT2 SMARCAL1 NGDN YTHDF3 TBXA2R CUL3 SIGLEC6 COMT PERP GSK3B NXNL2 C1QTNF3-AMACR
DLK2 RSPH14 ZNF365 PGCKA1 MIR1537 CMAHP ARL5B DCTN5 ZNF484 SUCNR1 NAT1 CEP20 NAV3 OXSR1 STYXL2 ANKRD13A HDDC2 USP4 PRELID1 C21orf91 WDR3 LINC01426 NONO TMEM37 TMSB4X
ALDH2 BCL7B TRIM34 TP53I11 MSC-AS1 GSDMC CSNK1D CFAP53 SNORA11B DRAM2 DNAH1 FLJ25758 RPL6 MYB ELOVL1 ATAD2B RNASE7 CIB1 GRAMD1A TMCO1 PIK3R2 VIRMA ITGAM SIAE GALE
TBP LPAR5 AKAP5 GJA4 FIBCD1 UCP2 DAP LTB4R APOA2 RAB5IF ITPR1 C11orf42 ID3 ZNF41 SULF2 INSIG2 LOC399715 SNORA26 LCMT2 DOCK2 C1RL NME1 MRPS18B CXCR3 ZNF512
FBXO34 RSPH1 ITGA4 ENO4 PACC1 CLCN3 NEK8 RBM25 KIF3B COPS7A THAP1 IL5 RAB34 PHTF1 MCOLN2 ZMIZ1 MADD AKR1C1 BZW1 P2RY11 AXDND1 DCAF16 CEP15 FLJ42627 OPTN
GSDMB CLMB RMI1 HAL FCGR1A DELE1 TLR6 MED8 CCDC88B CFAP251 RXRB KRT16 CTSL FERMT1 DNAJB7 ECD TAX1BP1 LSM7 CLECL1 EIF2B5 TRIM22 HNRNPUL1 ABRAXAS2 SLC1A2 ADTRP
ASPSCR1 VPS8 RHOH APLP2 MSX2 ARPC1A HIF1A-AS2 PRR14L CHD6 MEMO1 TFG MORN1 FLI1 ZFAT TLR4 LGALS7 GGPS1 A2ML1 FFAR2 SOCS4 MMRN2 RNF216-IT1 SEC22B TUSC2 DDAH2
GREB1 MIR4513 KRT75 RUMY2 PEA15 CALML5 FOXF1 MMP12 TBC1D13 LAMC2 TMEM72-AS1 SPOP MME ATF7IP2 CBY2 SAMD8 HIVEP2 AHNAK MIR548H4 ZFP36L1 CD86 TMA16 SCNM1 RHBG USP3
NCKAP1L KCNJ1 CCDC62 IL12B ZDHHC13 TRAF3 CFAP20 IGLL5 ANKHD1 SPTLC1 EXPH5 CYB561A3 MIR4434 EIF3M CR1 GRHL3 SDF2 RAB32 ITPK1 ADPRM KRTDAP C5orf52 GJB4 RNU6-35P FRMPD2
WARS1 ETAA1 MLPH RDX MACROD1 MSL2 NTS NUCLEOLIN ADCK2 LDHD TICAM2 SDHAF3 VGLL4 CBR4 ELMO1 CDK5RAP3 CCT5 CES1 NDUFV2 GPR18 RSL1D1 PCGF2 LYN ARPC5 RHO
IFIH1 IPCEF1 HOXC6 APPL2 KHDC1 ERLN MIR5586 RAP2B AP4M1 CORO1C TSLIG1 HMOX1 MIR24-2 NVL PTPN2 H3-3B VCAM1 C2orf81 CAT TIMM10B ARHGAP31 RPL36A HLA-DPA1 IQCE TMEM123
ENO1 NEK6 TMEM129 PAXBP1-AS1 BICDL1 SNORD72 ARF6 CDH13 C4orf33 IRF4 ITGB1 PDIK1L PPP2R1A MYL11 MPEG1 ABCB4 SF1 ZBTB1 RPL23 PAGR1 YWHAG ERP29 TOMM40L TTC1 ITGAV
KCNQ5 AIDA ZBTB47 RTEL1 TMEM116 LINC00938 MIR4453 ITGAX GCLC PSG5 E2F8 IL3 C1orf116 BBIP1 FXYD1 IGHG3 CHI3L2 CLEC4G IL1A MIR4258 JAK2 HLA-DRB1 FXYD3 PLEKHS1 PDLIM2
TGFB3 SERPINE2 DDX47 IL16 DYNLT4 GABARAP VAV1 TSPAN5 ZRSR2 IGFBP6 TRMT6 MAP4K1 SYF2 CDK9 ENTPD1 LTA4H MIR4420 SMG1P2 KRT80 CEBPA CDC5L PURB ISG20L2 CYTH4 YDJC
DNM1L LIMK2 CCL22 ARL2BP TRERNA1 PPP1R13L CIDEB C8orf44 BBS10 GJB5 AKAP11 ISL2 ALS2CL NOTCH4 CD59 TMEM208 SFN MIR3155A MTF1 MIR548C SNX5 ATPSCKMT MIR3975 MRGPRF RINT1
MIR548AD MUCL1 VPS26A MCM8 FLT3 VPS36 PDCD1LG2 SPI1 EPS15L1 PTS GSDMD ITGAL SERPINF2 SSH1 TFAM MIR4657 DARS1 NPIPA1 QRFP CHEK2 EPN2-IT1 HNRNPH2 HLA-DQA1 CARD11 RAMP2
CD300A PRDM1 PSD4 TMEM40 ZFC3H1 NFU1 PPM1M HNF1B BANP ALG9 SLC38A10 TFF1 RECQL5 EPS8L3 FAM24B-CUZD1 CPB2-AS1 GON7 GRAP2 MIS18BP1 REXO4 FNTA RPL7 LRPPRC CD38 MCM7
RNASE2 LPIN1 RNF20 LZTFL1 IKBKB CD302 TMEM62 MAL CFAP263 NIBAN2 SLC33A2 MIR330 RHOC PRKAR1A OPRL1 BAG6 RAB40C CRYBG1 MDM4 CA2 TGFBR2 FAM25C SRSF10 RALGDS RNASE6
SKIC2 PPBP LRP10 IRF5 SOWAHC CCR1 TDRD1 GPR160 ELANE TRIP10 VXN MGC16275 BMF BMI1 MAPKAPK2 RALB ACTR3 PYCR2 TATDN1 AP4B1 ANXA5 HIGD2B GATA3 IL1B PSG4
KLK6 TRIM37 TSPAN14 FTL SNORA41 NRROS APOBEC3G PARP15 ARHGAP22 NFKB2 GTPBP4 CLDN23 MIR759 ATG5 ARHGAP25 LOC284865 PDK2 TFB2M SDS BNC1 SUB1 NME6 VAC14 MIR3613 SNRNP35
PKHD1L1 FAHD2B TSPOAP1 ASPHD2 BANF1 LOC400684 C1orf122 AGK GNL2 PHETA2 PIK3AP1 NOS3 CPED1 KCTD19 NOSIP INO80C TRAK1 STING1 ST3GAL2 FMN1 TMEM150C EXOC7 NECTIN4 ZNF219 SLC39A6
PARM1 HEBP2 TMEM243 CD52 KLK9 STK40 BIN2 TCAF2 GSDMA GPR31 SLC7A7 RAB12 MMP9 SLC11A1 ZNF300 ZNF766 MIR4734 URB1 ZC3H7A YIF1B LST1 TMEM154 SH3TC1 CEBPD CCP110
KIF18B MS4A14 LCN2 RIPOR3 UBAC1 MRPS18C CAPN10 RNPS1 GATD3 PRPF4 STAT5A LINC00309 AFTPH LIPC RAB8A FBXO11 CSK CCDC179 HNMT EP300 SH2D3C IGSF1 ATF1 SSRP1 HAUS5
SEPHS2 HADHB DPEP3 SHISAL2A HGS KIAA0930 IGFL1 PSMB10 HEMGN PHLDB2 HCK APP PILRA MIR3652 EHMT2 RAB5C KLHL9 SIRT6 MIR5191 CCDC102A ZNF284 INHBA TENT2 PPP1R10 AMBN
SCFD2 JUP CCL5 ETV1 LOC100289495 WFDC13 STK4-DT LRRC37A3 ST6GALNAC4 RNF150 P2RY10 SMAP2 CREM IL1R2 GOLGA7 GPBAR1 SH3BP2 OGN ITGA6 CCNYL1 RBM34 MIR1281 ZNF93 GEMIN7 KRT6A
CSF1 ZNF569 LPAR3 REPIN1 BOD1 XRN2 FCER2 APOBEC3D RAMAC CLK2P1 DCAF7 ZNF318 DSC2 CMTR2 ITPA EXOSC9 TRMO ARGLU1 SACK1A CXCR2 ATP6V1G3 ANKRD30BL CUEDC2 BIRC3 CLIC1
ST14 ACKR5 TSG101 KANSL1-AS1 STAT4 ALOX12B TXK LAD1 EMILIN2 HNRNPC TFAP2C E2F4 CENPP RO60 HLA-DMB GTF2E2 PGK1 ABCC3 BCR LTB4R2 RAD51 SULT1A1 HYCC1 SNHG4 KIAA1549L
CRCT1 HSD17B11 HCAR2 FOXA3 OXLD1 CDC50A SNORA48 MMP2 TOR1B WAS SLC16A14 RASGRP2 MYD88 MX2 INCENP IL21R ZNF788P TLN1 EBI3 STAT3 STOML1 ARHGAP12 CNFN CLDN9 SCAMP1
CEMIP FBXO38 DQX1 DHRS4L2 MZT2B DLG1-AS1 PEBP1 CALCR LOC606724 ATOSA BLOC1S6 DYNC1LI1 INTS13 LINC01588 REL RAB18 VANGL1 EIF4ENIF1 CCR3 RUFY1 GCNT2 METTL25B LSM2 GLT8D1 PRSS41
NMRK1 ZC3H13 ICE2 SMIM15 MPIG6B SERPINB1 NPFF BCL6 CDC26 METTL25 UPK1B DHDDS EMP3 ZNF718 DEPDC7 DNAJC21 TRAF3IP3 EGOT NDUFA13 RHEX LINC00907 MICOS10-NBL1 IFIT1 CLC CA5BP1
KLC3 SUPT4H1 PBX2 RDH10 TNIP3 POLD4 SNHG20 NUDT1 ST7L SUMO1 ANP32B MLEC MIR2861 TREML2 AP4E1 EFCAB11 GNA15 ZNF655 UBL7 CHRAC1 KRT6C DGKA PLK1 SNORD51 CD68
ISG20 HLA-F ABCA7 GPANK1 ECHDC1 ZNF280A PBXIP1 SLC13A3 CYBC1 SDR42E1 SRCAP RASSF2 GFI1 CD79B FRG1BP DAPK2 SCARNA9 HTATSF1P2 ADGRG6 FBXW7 PRPF19 SNX8 WDFY4 PCM1 IL23A
PPP1CB MNDA RGS14 P2RY12 TM2D1 MED15 ERICH3 GPR183 RPRD2 KCMF1 CHAMP1 BIRC2 GEM ANKHD1-EIF4EBP3 ITPR2 ARL6IP1 DENND4B ISM2 DUSP22 PTAFR KLHL28 MIR4435-2HG PDCD4-AS1 PTRHD1 CRTAM
MORF4L2-AS1 CD70 PARGP1 MRPL37 ARPC4 IL1RN NAPSB THAP9-AS1 PNKD FAM32A SERPINB2 RER1 GPR150 MEIG1 MIR4647 MPZL3 IGFBP7 SNORD10 RNASE4 HERPUD1 BCAS4 WDR87 CSNK1G2 INSC RNF168
MYO5C ENTPD3 TRAF1 TDG TMEM273 GPR55 LINC01366 EIF4A2 C1RL-AS1 H2AC20 NFKBID CD69 PON2 TYROBP CORO1A LILRB1 UGGT1 TNS4 DMTF1 GNAT2 NME1-NME2 P2RY2 MIR4706 MTERF1 DCLRE1C
ANO1 DSG1 ZNF626 POC5 SLC37A2 GMEB1 KRT8 SELPLG KCNK6 LOC399815 COL9A2 ZFYVE26 SDHAF1 PRG2 MAP1S CSTA LCE3D CAB39 DAB2 PAN2 PLAC8 BLNK SLC25A13 PDE1A ALOX5AP
TP73 KLHL27 GATD1 RYR3 WFDC3 TOM1L2 DEGS2 FYB1 ARPC3 SULT1A3 SP140L IBA57 MIR4799 PARP10 PMEPA1 PDPN LINC00896 COG8 SH3RF1 LOC145474 ZNF384 LAMTOR4 KIF21B THEMIS2 FBXO24
VCPIP1 HLA-DPB1 SORL1 C11orf65 ARID3B LNPEP HPS5 AGFG2 CAPG SHH KCNN3 PANK3 ST3GAL1 DNAAF6 MIR1539 BROX MS4A7 HAUS8 ASXL2 PPP1R13B FBXO28 GSDME ERBB3 ITFG2 ETFB
MAP4K5 SERPINB3 ASB7 GSC TMEM11 BBX TMEM216 OTULIN EIF5 COL16A1 GM2A DENND2D SP140 ACKR4 MIR718 MTPN YRDC CFAP77 MIR3124 RABL2B UVRAG NFATC1 ACBD5 TNNT1 RANBP1
AVPR2 RUMY1 ACHE ARHGEF2 ATP6V0D1 AP1B1 IGFL3 PRAG1 GPN2 MYO1F GNGT2 PTK6 EBF1 ABT1 TMEM214 DNASE1L1 MIR4636 LCP2 SYNJ1 SEMA5B INTS7 RAET1L MIEF2 MVP LOC100379224
AGPAT4 CNPY3 TRAPPC4 UGT8 CSF1R MST1R AMZ1 RAB6D PSG1 NEK2 SPAG1 TMEM33 SERPIND1 KRT4 PSMB9 NFKB1 MAP3K9 MIR3155B KLF1 DUSP2 MIDEAS PFKFB4 NUP210L STAU1 MATCAP2
DDR1 TTC21A TRIM69 ZNF440 DHX8 DHCR24 RNF111 ADORA3 MYDGF LINC02898 UBE2F DEF8 MEPCE EIPR1 MYG1 CALHM3 MCL1 F11R PCARE PMFBP1 KAT6A CTSS ZBTB18 SGO2 CCDC28A
LYPD5 CD14 TMEM266 NCF2 RBBP5 MTREX HNRNPA0 TMPRSS11B C6orf47 SNAP23 RBM47 VPS25 PPFIA3 PAFAH1B2 MANBAL CMKLR1 STX18-AS1 NCF4 VILL HVCN1 LINC00265 SPMIP4 PHF19 DNAAF5 CDH1
SYTL2 ACOXL PTPN6 NDUFAF3 NUDT22 FCGR2B POC1B NOS1AP NAGK KRT5 LAPTM5 STRADA CCDC137 DNMT3A RFX1 THOP1 CXCL16 PML GTF2H1 ACVRL1 PIGM PTGS1 ERCC1 ICE1 OR2AG2
TNF CNOT8 GPRC5C SULT1A2 RGS12 FHAD1 ARHGEF10L ARPP19 GAL3ST2 CD5 APOBEC3B FYN EFCAB14 GP1BA RCAN1 CCDC69 TMEM79 MIR4287 PRR15L PCLAF RNASET2 ADGB ATP6V1B2 NBN STX7
GATA2 IL13RA2 RPL27 SERPINB13 GPR68 CEP128 CD53 SYT11 IL2RB UNC93B1 TLK1 LY6G6C TMEM119 CD37 JPT1 PCBP1-AS1 PPM1J MAP3K1 SRF TAF5L PSAP WFDC10A TNFSF13B IBTK PSMB3
PIK3CG HTR3E NUP160 POLR2E CCK S100A9 AOPEP KLF6 SPMIP3 CNR2 LOH12CR2 PSMB8-AS1 BOLA2B ZNF750 FGFR3 IL2RG IL12RB1 SLC25A32 HSCB MIR4736 ATXN7L1 M6PR IFI27L1 NIBAN1 MAP3K5
ELF1 LY6K FAM25G G2E3 CBL KLK10 VNN2 ARHGAP30 AGR2 SUPT6H WDSUB1 ME1 LOC389247 IRAK1 PALLD CYP1B1 SWT1 RCC2 SYK CD44 AMN ZNF580 ALOX15 CRHR1 RASSF5
ANXA3 NAA50 DDRGK1 TTC14 FUS LOC100505622 LRRC32 STK4 RARA VTI1A NXT2 HSPB6 PNPLA4 KRT18 ELP5 APEX2 MGME1 EVL CSHL1 BCAS1 CD163 PLXNC1 GDI2 EPO APOC2
IRX4 ZNF350 TENM4 ADAT3 LGR5 HEPH IVNS1ABP HES1 NAV1 SH3BP5L TNFRSF17 DUOX1 BNIP5 BCL2A1 NCF1 DCAF13 TACSTD2 CD79A ERBIN OMA1 SCLT1 SHOC2 PRR7-AS1 COX20 TTF1
APH1A MIR3960 CARINH KRT31 SIPA1 SPN MCM5 RPS17 RHCG TMEM94 MZB1 CIMAP1A CENPM DLG3 CAPNS2 WHAMM RB1CC1 ARMCX4 CREBBP ANAPC1 RPS6 HLX SPON2 ARHGAP24 RUBCNL
GPR15LG TCIRG1 PTTG1IP GH1 SULT1A4 TPD52L1 CAP1 HSPH1 PSEN1 KCNIP4 CCDC28A-AS1 SLC6A6 ACP5 SEC14L2 HEPACAM FCRL3 ITGA10 CEACAM5 FOLR1 CAAP1 ANXA8 NSFL1C GPN1 DCP2 UBXN1
AGR3 HSP90AB3P ORAI3 CASP14 MORC3 ARFIP2 GCC2 PCF11 C11orf24 TSTD3P MEF2C DCUN1D3 MAFG LTC4S FAT1 PLEK RPS19BP1 TNNI2 SLC2A5 PARD6B ZUP1 SEL1L MBD2 SNORA37 CLLU1
ACSL5 ACTR2 AP3S1 LY86 KIF27 TAF8 UBE2B SHOC1 ADGRA2 ZC3H3 RRP12 GTF2F2 SIGLEC10 ARPC2 OSTF1 YAP1 LINC00926 PTHLH MIR23AHG NFKBIA FCRLB FABP3 DGAT2 DDX21 RGS19
RB1 PKP1 ACSM3 LINC00921 SULT2B1 RUMY4 ZNF37A GPR35 SP110 DGUOK CYB561 G6PC1 FES GPR132 ATP2C1 LOC100130987 ACOT9 TLR2 SNORA3B PPP4R3B RPS25 ATG16L2 CDKN2AIP RAB11FIP1 GRIK3
DNAAF19 LAMA3 GATA1 SNRPE THBS3 HOXA10 DENND1C CDK7 ZC2HC1A GPR65 CLP1 ZNF366 AOC3 MAP3K6 SLC18A2 MOGAT3 SFT2D1 ACYP2 ITGB1BP1 IRF2 YWHAB PPM1D WDR5B RUNX1 SCYL3
TANC2 FFAR1 COA6 CMC1 RANBP9 HCST MOB1A IL36G ZG16B MGAT2 PBK DOCK8 ADGRG5 IRF2BP2 CWC22 LOC100506804 CEP95 LUZP6 IRAG2 CEBPE TRAPPC9 ZSWIM8 WASF2 GPR87 SNRPD2
ORC4 NSD3 USP20 ICAM1 IKBKE RFC5 S100A11 MREG MRPL53 MPPE1 MIR636 AFF3 NELFE ATP5MF WWOX RUNX1T1 ADCY7 ARHGAP32 FREM2 HLA-DMA YJU2 OAS3 FILIP1L RNU11 IVL
MIR23A CD7 TAF7 SLAMF6 CALM2 PROCA1 CCDC3 KMO CYSTM1 SCEL OFD1 NEDD9 MIR4795 MAN1B1-DT ARPC4-TTLL3 NUGGC ZCWPW1 SAMD15 PNCK MSC TBX6 KCNA2 TIGD3 ZNRD2-DT PARP11
CTDNEP1 GRPR PRLR PTPN7 PRRG2 SCARB1 ARHGAP27 RPS19 CXCR1 CTSB MIR142 JUN SCIMP TRAPPC2L SORBS3 DZIP3 UPF2 IKBKG ARMH1 PIH1D1 SEMA3A MOGAT2 ZNF653 LOC100505549 SNORD73A
SNORD35B RASSF1 SHQ1 SLC22A15 ITGA2 CD33 MMP10 MIR3160-2 C1QTNF2 LILRA2 JPX SNORA21 CCR10 LRRC37A
